Gene set: CALU3
Species: Homo sapiens
Database: Harmonizome dataset CCLE Cell Line Gene Mutation Profiles
Set type: cell line
Association: gene-cell line associations by mutation of gene in cell line
Measurement: gene mutation by hybrid capture sequencing

Genes (79):
- HNRNPH1 (heterogeneous nuclear ribonucleoprotein H1)
- MAML3 (mastermind like transcriptional coactivator 3)
- LNX2 (ligand of numb-protein X 2)
- AKAP12 (A-kinase anchoring protein 12)
- ADAM28 (ADAM metallopeptidase domain 28)
- KAT6A (lysine acetyltransferase 6A)
- MAPK14 (mitogen-activated protein kinase 14)
- STK31 (serine/threonine kinase 31)
- CDKN1A (cyclin dependent kinase inhibitor 1A)
- ADAMTS18 (ADAM metallopeptidase with thrombospondin type 1 motif 18)
- TCF21 (transcription factor 21)
- RASGRF1 (Ras protein specific guanine nucleotide releasing factor 1)
- DNAH8 (dynein axonemal heavy chain 8)
- RECQL4 (RecQ like helicase 4)
- TMEM123 (transmembrane protein 123)
- RPS6KA5 (ribosomal protein S6 kinase A5)
- MAF (MAF bZIP transcription factor)
- EPHA5 (EPH receptor A5)
- CDK11B (cyclin dependent kinase 11B)
- NCAM1 (neural cell adhesion molecule 1)
- RPS6KL1 (ribosomal protein S6 kinase like 1)
- HIF1A (hypoxia inducible factor 1 subunit alpha)
- CNTN6 (contactin 6)
- OXSR1 (oxidative stress responsive kinase 1)
- MAP3K14 (mitogen-activated protein kinase kinase kinase 14)
- NCAPD3 (non-SMC condensin II complex subunit D3)
- PRKDC (protein kinase, DNA-activated, catalytic subunit)
- ITPR2 (inositol 1,4,5-trisphosphate receptor type 2)
- UBR5 (ubiquitin protein ligase E3 component n-recognin 5)
- AFF3 (ALF transcription elongation factor 3)
- CSNK1A1 (casein kinase 1 alpha 1)
- ASPH (aspartate beta-hydroxylase)
- ILK (integrin linked kinase)
- MASTL (microtubule associated serine/threonine kinase like)
- PML (PML nuclear body scaffold)
- NCOA2 (nuclear receptor coactivator 2)
- FLI1 (Fli-1 proto-oncogene, ETS transcription factor)
- INSRR (insulin receptor related receptor)
- INHBA (inhibin subunit beta A)
- NIN (ninein)
- ERG (ETS transcription factor ERG)
- RPTOR (regulatory associated protein of MTOR complex 1)
- GRIA3 (glutamate ionotropic receptor AMPA type subunit 3)
- NR1H2 (nuclear receptor subfamily 1 group H member 2)
- MMP9 (matrix metallopeptidase 9)
- GUCY2C (guanylate cyclase 2C)
- ACACA (acetyl-CoA carboxylase alpha)
- CDK11A (cyclin dependent kinase 11A)
- ALPK2 (alpha kinase 2)
- MAP3K1 (mitogen-activated protein kinase kinase kinase 1)
- NUP214 (nucleoporin 214)
- PDK4 (pyruvate dehydrogenase kinase 4)
- NEK3 (NIMA related kinase 3)
- AXL (AXL receptor tyrosine kinase)
- MECOM (MDS1 and EVI1 complex locus)
- SORL1 (sortilin related receptor 1)
- MSH6 (mutS homolog 6)
- PAX3 (paired box 3)
- TP53 (tumor protein p53)
- TTN (titin)
- TNKS2 (tankyrase 2)
- VEGFC (vascular endothelial growth factor C)
- AKAP9 (A-kinase anchoring protein 9)
- TGS1 (trimethylguanosine synthase 1)
- BRCA1 (BRCA1 DNA repair associated)
- ASTN1 (astrotactin 1)
- MMP8 (matrix metallopeptidase 8)
- DDR2 (discoidin domain receptor tyrosine kinase 2)
- TGFB2 (transforming growth factor beta 2)
- CEP43 (centrosomal protein 43)
- MYH11 (myosin heavy chain 11)
- PTPRT (protein tyrosine phosphatase receptor type T)
- PAPPA (pappalysin 1)
- HNF1A (HNF1 homeobox A)
- BTG1 (BTG anti-proliferation factor 1)
- COL1A1 (collagen type I alpha 1 chain)
- PMS1 (PMS1 homolog 1, mismatch repair system component)
- NEXMIF (neurite extension and migration factor)
- CLTCL1 (clathrin heavy chain like 1)
